Transcription factor: DEK (DEK proto-oncogene) (part 3 of 3)
Species: Homo sapiens
Database: TFLink, small- and large-scale evidence

Targets, continued:
RBBP4, RBBP5, RBBP7, RBBP9, RBCK1, RBFOX2, RBIS, RBL1, RBL2, RBM10, RBM12, RBM12B, RBM14, RBM15, RBM15B, RBM17, RBM18, RBM19, RBM22, RBM25, RBM26, RBM27, RBM28, RBM3, RBM33,
RBM34, RBM38, RBM39, RBM4, RBM42, RBM43, RBM45, RBM48, RBM4B, RBM5, RBM6, RBM7, RBM8A, RBMS2, RBMS3, RBMX2, RBMXL1, RBPMS, RBSN, RBX1, RC3H1, RC3H2, RCBTB2, RCC1, RCC2,
RCCD1, RCE1, RCHY1, RCN2, RCOR1, RCOR2, RCOR3, RDH10, RDH11, RDH13, RDH14, RDH5, RDM1, RDX, REC8, RECQL4, RECQL5, REEP4, REEP5, REG4, RELA, RELB, RELCH, RELL1, RELL2,
RELT, REM2, REPIN1, REPS1, REPS2, RER1, RERE, RESF1, RETREG1, RETREG2, RETSAT, REV1, REV3L, REX1BD, REXO1, REXO2, REXO4, REXO5, RFC1, RFC2, RFC3, RFC4, RFESD, RFFL, RFK,
RFNG, RFPL3S, RFT1, RFWD3, RFX1, RFX2, RFX3, RFXANK, RGL1, RGL2, RGMB, RGP1, RGS10, RGS12, RGS14, RGS16, RGS19, RGS2, RGS20, RGS5, RGS6, RGS9, RGS9BP, RHBDF1, RHBDL1,
RHBDL2, RHCG, RHEB, RHEBL1, RHOA, RHOB, RHOBTB2, RHOBTB3, RHOC, RHOD, RHOF, RHOG, RHOQ, RHOT1, RHOT2, RHOV, RHPN1, RHPN2, RIBC1, RIC1, RIC8A, RIC8B, RICTOR, RIDA, RIF1,
RIGI, RIIAD1, RILP, RILPL2, RIMOC1, RIN1, RING1, RINT1, RIOK1, RIOK2, RIOX1, RIPK1, RIPK2, RIPK4, RIT1, RITA1, RLF, RLIG1, RLIM, RMC1, RMDN1, RMDN3, RMI1, RMND1, RMND5B,
RNASE11, RNASE4, RNASEH2A, RNASEK, RNASEK-C17orf49, RNASEL, RND1, RND3, RNF11, RNF113A, RNF114, RNF115, RNF126, RNF13, RNF130, RNF139, RNF141, RNF144B, RNF145, RNF146, RNF149, RNF151, RNF166, RNF167, RNF168,
RNF169, RNF181, RNF185, RNF187, RNF19A, RNF19B, RNF20, RNF207, RNF208, RNF212, RNF213, RNF216, RNF217, RNF220, RNF223, RNF224, RNF225, RNF227, RNF24, RNF26, RNF31, RNF34, RNF40, RNF43, RNF44,
RNF5, RNF6, RNF7, RNF8, RNFT1, RNFT2, RNGTT, RNH1, RNMT, RNPEP, RNPEPL1, RNPS1, RO60, ROCK1, ROGDI, ROMO1, ROPN1L, ROR1, RORC, RP1L1, RP2, RPA1, RPA2, RPA3, RPAIN,
RPAP1, RPAP2, RPAP3, RPE, RPEL1, RPF1, RPF2, RPGR, RPGRIP1L, RPIA, RPL10A, RPL11, RPL12, RPL13, RPL13A, RPL14, RPL17, RPL17-C18orf32, RPL18, RPL18A, RPL19, RPL21, RPL22, RPL23A, RPL24,
RPL26, RPL26L1, RPL27, RPL27A, RPL28, RPL29, RPL35, RPL35A, RPL36A, RPL36A-HNRNPH2, RPL36AL, RPL37, RPL38, RPL39, RPL39L, RPL3L, RPL41, RPL5, RPL6, RPL7A, RPL7L1, RPL8, RPL9, RPLP1, RPLP2,
RPN1, RPN2, RPP14, RPP25, RPP25L, RPP38, RPP40, RPRD1A, RPRD1B, RPRM, RPS10, RPS10-NUDT3, RPS11, RPS12, RPS13, RPS14, RPS15, RPS15A, RPS16, RPS17, RPS18, RPS19, RPS19BP1, RPS2, RPS20,
RPS21, RPS24, RPS27, RPS27L, RPS28, RPS29, RPS3, RPS3A, RPS4X, RPS5, RPS6, RPS6KA4, RPS6KA5, RPS6KB2, RPS6KC1, RPS7, RPS8, RPS9, RPSA, RPTOR, RPUSD2, RPUSD4, RRAGA, RRAGB, RRAGC,
RRAS, RRBP1, RRM1, RRM2, RRM2B, RRN3, RRP1, RRP12, RRP15, RRP1B, RRP36, RRP8, RRP9, RRS1, RSAD1, RSBN1, RSBN1L, RSF1, RSL1D1, RSL24D1, RSPH3, RSPH6A, RSPRY1, RSRC2, RSRP1,
RSU1, RTBDN, RTCA, RTCB, RTEL1, RTEL1-TNFRSF6B, RTF1, RTF2, RTKN2, RTL10, RTL8A, RTL8C, RTL9, RTN4, RTN4RL2, RTRAF, RTTN, RUBCN, RUBCNL, RUFY1, RUFY2, RUFY4, RUNDC1, RUNX1, RUSC1,
RUSC2, RUSF1, RUVBL1, RUVBL2, RWDD1, RWDD2A, RWDD3, RWDD4, RXFP3, RXFP4, RXRB, RYK, S100A1, S100A10, S100A11, S100A14, S100A16, S100A2, S100A3, S100A5, S100A6, S100A8, S100PBP, S1PR4, SAAL1,
SAC3D1, SACK1A, SACK1C, SACK1D, SACK1E, SACK1F, SACK1G, SACK1H, SACM1L, SAE1, SAMD10, SAMD11, SAMD12, SAMD13, SAMD14, SAMD4A, SAMD4B, SAMHD1, SAMM50, SANBR, SAP30, SAP30BP, SAP30L, SAPCD2, SAR1A,
SAR1B, SARNP, SARS1, SARS2, SART1, SASS6, SAT1, SAT2, SAV1, SAXO1, SAXO2, SAXO4, SAYSD1, SBDS, SBF2, SBK1, SBK3, SBNO1, SBNO2, SCAF1, SCAF11, SCAF8, SCAI, SCAMP1, SCAMP3,
SCAMP4, SCAMP5, SCAND1, SCAND3, SCAP, SCAPER, SCARA5, SCD, SCFD1, SCFD2, SCGB1D2, SCGB2B2, SCLT1, SCLY, SCML1, SCN3B, SCN4A, SCNM1, SCNN1A, SCO2, SCP2, SCRIB, SCRN2, SCRN3, SCRT1,
SCYGR1, SCYL1, SCYL2, SDAD1, SDC1, SDC3, SDCBP, SDCBP2, SDCCAG8, SDE2, SDF2, SDF2L1, SDF4, SDHA, SDHAF2, SDHAF3, SDHAF4, SDHB, SDHD, SDK2, SDR16C5, SEBOX, SEC11A, SEC13, SEC14L1,
SEC14L2, SEC14L4, SEC14L5, SEC16A, SEC16B, SEC22B, SEC22C, SEC23B, SEC23IP, SEC24A, SEC24B, SEC24C, SEC31A, SEC31B, SEC61B, SEC62, SEC63, SECISBP2, SECISBP2L, SECTM1, SEH1L, SEL1L, SEL1L2, SELENOH, SELENOK,
SELENOM, SELENOO, SELENOS, SELENOW, SELL, SELPLG, SEM1, SEMA3B, SEMA3C, SEMA3D, SEMA3F, SEMA3G, SEMA4A, SEMA4B, SEMA4C, SEMA4F, SEMA5B, SENP1, SENP3, SENP3-EIF4A1, SEPHS1, SEPSECS, SEPTIN1, SEPTIN10, SEPTIN2,
SEPTIN5, SEPTIN9, SERAC1, SERBP1, SERF2, SERGEF, SERINC3, SERINC4, SERINC5, SERP1, SERPINB1, SERPINB5, SERPINB8, SERPINC1, SERPINE1, SERPINE2, SERPINF1, SERPINF2, SERPINH1, SERPINI1, SERTAD1, SERTAD2, SESN1, SESN2, SET,
SETBP1, SETD1A, SETD1B, SETD2, SETD3, SETD5, SETD6, SETD7, SETD9, SETDB1, SETDB2, SETMAR, SETX, SEZ6L2, SF1, SF3A2, SF3A3, SF3B1, SF3B3, SF3B4, SF3B5, SF3B6, SFN, SFPQ, SFR1,
SFRP4, SFSWAP, SFT2D2, SFT2D3, SFTPA2, SFXN2, SFXN3, SFXN4, SGF29, SGK1, SGK3, SGMS1, SGO1, SGO2, SGPL1, SGPP1, SGSM2, SGSM3, SGTA, SGTB, SH2B1, SH2B3, SH2D2A, SH2D3A, SH2D4A,
SH2D5, SH2D6, SH2D7, SH3BP1, SH3BP2, SH3BP4, SH3BP5L, SH3GL1, SH3GL2, SH3GLB1, SH3GLB2, SH3RF2, SH3RF3, SH3TC1, SHARPIN, SHB, SHC1, SHC2, SHC3, SHC4, SHF, SHFL, SHKBP1, SHLD3, SHMT1,
SHOC2, SHPK, SHPRH, SHROOM3, SIAH1, SIAH2, SIDT2, SIGMAR1, SIK2, SIK3, SIKE1, SIL1, SIM2, SIN3A, SIN3B, SIPA1, SIPA1L1, SIPA1L3, SIRAL2, SIRT1, SIRT2, SIRT4, SIRT6, SIRT7, SIVA1,
SIX2, SIX4, SIX5, SKA1, SKA2, SKA3, SKI, SKIC2, SKIC3, SKIL, SKOR1, SKP1, SKP2, SLBP, SLC10A3, SLC11A2, SLC12A1, SLC12A2, SLC12A5, SLC12A9, SLC13A2, SLC14A1, SLC14A2, SLC15A4, SLC16A13,
SLC16A3, SLC16A5, SLC16A6, SLC16A7, SLC17A5, SLC17A7, SLC17A9, SLC19A2, SLC1A3, SLC1A4, SLC1A5, SLC20A1, SLC20A2, SLC22A11, SLC22A13, SLC22A4, SLC22A5, SLC24A1, SLC25A1, SLC25A10, SLC25A11, SLC25A12, SLC25A13, SLC25A14, SLC25A16,
SLC25A17, SLC25A19, SLC25A20, SLC25A22, SLC25A23, SLC25A24, SLC25A25, SLC25A28, SLC25A3, SLC25A32, SLC25A33, SLC25A34, SLC25A35, SLC25A36, SLC25A37, SLC25A38, SLC25A39, SLC25A4, SLC25A40, SLC25A42, SLC25A44, SLC25A46, SLC25A51, SLC26A11, SLC26A6,
SLC27A2, SLC27A3, SLC27A4, SLC27A5, SLC29A2, SLC29A3, SLC2A1, SLC2A13, SLC2A4, SLC2A6, SLC2A8, SLC30A5, SLC30A6, SLC30A7, SLC30A9, SLC31A1, SLC31A2, SLC33A1, SLC33A2, SLC34A3, SLC35A3, SLC35A4, SLC35A5, SLC35B1, SLC35B2,
SLC35B3, SLC35B4, SLC35D1, SLC35D2, SLC35E1, SLC35E4, SLC35F5, SLC35F6, SLC35G1, SLC35G6, SLC35H1, SLC36A1, SLC37A3, SLC38A10, SLC38A12, SLC38A2, SLC38A5, SLC38A6, SLC39A11, SLC39A13, SLC39A14, SLC39A2, SLC39A3, SLC39A6, SLC39A7,
SLC3A2, SLC41A1, SLC41A2, SLC43A1, SLC43A2, SLC44A1, SLC45A4, SLC47A2, SLC48A1, SLC49A4, SLC4A1, SLC4A1AP, SLC4A2, SLC4A5, SLC4A7, SLC4A9, SLC50A1, SLC52A2, SLC5A11, SLC5A6, SLC60A1, SLC60A2, SLC61A1, SLC66A1, SLC66A3,
SLC67A1, SLC67A2, SLC68A1, SLC6A6, SLC6A9, SLC71A1, SLC75A1, SLC7A1, SLC7A11, SLC7A2, SLC7A6, SLC7A6OS, SLC7A7, SLC8B1, SLC9A1, SLC9A3, SLC9A6, SLC9A7, SLC9A8, SLC9B1, SLC9D1, SLCO3A1, SLCO4A1, SLF1, SLF2,
SLFN11, SLFN12, SLFN12L, SLFN5, SLFNL1, SLIRP, SLIT1, SLITRK5, SLK, SLMAP, SLPI, SLTM, SLU7, SLURP1, SLX4, SLX4IP, SLX9, SMAD3, SMAD4, SMAD5, SMAD6, SMAD7, SMAGP, SMAP1, SMARCA4,
SMARCAL1, SMARCC1, SMARCC2, SMARCD1, SMARCD2, SMC1A, SMC2, SMC3, SMC4, SMC5, SMCHD1, SMCO4, SMCR8, SMDT1, SMG1, SMG5, SMG6, SMG7, SMG8, SMG9, SMIM10, SMIM10L1, SMIM10L2A, SMIM10L2B, SMIM12,
SMIM13, SMIM14, SMIM15, SMIM24, SMIM26, SMIM30, SMIM5, SMIM7, SMIM8, SMNDC1, SMOX, SMPD1, SMPD2, SMS, SMTN, SMU1, SMURF2, SMYD3, SMYD5, SNAI1, SNAI2, SNAI3, SNAP23, SNAP29, SNAP47,
SNAP91, SNAPC2, SNAPC3, SNAPC4, SNAPC5, SNAPIN, SND1, SNIP1, SNRNP200, SNRNP25, SNRNP27, SNRNP35, SNRNP40, SNRNP48, SNRNP70, SNRPA, SNRPA1, SNRPB, SNRPB2, SNRPC, SNRPD1, SNRPD2, SNRPD3, SNRPE, SNRPF,
SNRPG, SNTA1, SNTB2, SNUPN, SNW1, SNX1, SNX10, SNX13, SNX14, SNX15, SNX17, SNX18, SNX19, SNX22, SNX29, SNX3, SNX30, SNX32, SNX33, SNX4, SNX5, SNX8, SOAT1, SOCS1, SOCS2,
SOCS3, SOCS4, SOCS5, SOCS7, SOD1, SOHLH1, SOHLH2, SORBS1, SORD, SORT1, SOS1, SOS2, SOST, SOWAHC, SOX12, SOX13, SOX17, SOX18, SOX6, SOX7, SP140L, SP3, SP4, SP7, SPA17,
SPAAR, SPACA5, SPAG1, SPAG4, SPAG5, SPAG7, SPAG8, SPAG9, SPART, SPAST, SPATA1, SPATA12, SPATA20, SPATA24, SPATA2L, SPATA33, SPATS2, SPC24, SPCS1, SPCS2, SPDL1, SPECC1, SPEF1, SPEF2, SPEN,
SPESP1, SPG11, SPG7, SPHK1, SPHK2, SPIB, SPICE1, SPIDR, SPIN1, SPIN2B, SPINDOC, SPINK4, SPINT2, SPIRE2, SPMIP4, SPNS1, SPOCD1, SPOCK2, SPON2, SPOP, SPOPL, SPOUT1, SPP1, SPPL2A, SPPL2B,
SPPL3, SPR, SPRED1, SPRED2, SPRED3, SPRING, SPRY2, SPRYD3, SPRYD4, SPRYD7, SPSB1, SPSB2, SPTAN1, SPTB, SPTBN4, SPTBN5, SPTLC1, SPTLC2, SQLE, SQSTM1, SRCAP, SRCIN1, SRD5A1, SREBF1, SREBF2,
SREK1IP1, SRF, SRFBP1, SRGAP1, SRGAP3, SRI, SRM, SRP14, SRP19, SRP68, SRP9, SRPRA, SRR, SRRD, SRRM1, SRRM2, SRRM3, SRRM5, SRRT, SRSF1, SRSF10, SRSF11, SRSF2, SRSF3, SRSF4,
SRSF5, SRSF6, SRSF7, SRSF8, SRSF9, SS18L1, SSBP1, SSBP2, SSBP3, SSBP4, SSC5D, SSH2, SSH3, SSNA1, SSR1, SSR2, SSRP1, SSTR5, SSU72, SSX2IP, ST13, ST20, ST3GAL1, ST3GAL2, ST3GAL3,
ST3GAL4, ST6GALNAC4, ST6GALNAC6, ST7, STAB1, STAG1, STAG2, STAM, STAM2, STAP2, STARD4, STARD6, STARD7, STARD9, STAT1, STAT2, STAT3, STAT5B, STAU1, STC2, STEEP1, STIM1, STIP1, STK10, STK11,
STK11IP, STK16, STK17A, STK26, STK3, STK32C, STK36, STK38, STK38L, STK4, STK40, STKLD1, STMN1, STMN2, STMN3, STMP1, STN1, STOML1, STOML2, STOX1, STPG1, STPG3, STRA6, STRADA, STRAP,
STRBP, STRIP1, STRIP2, STRN3, STRN4, STT3B, STUB1, STUM, STX10, STX12, STX16, STX16-NPEPL1, STX18, STX1A, STX3, STX5, STX6, STX8, STXBP1, STXBP2, STXBP3, STXBP5, STYK1, STYX, STYXL1,
SUB1, SUCLA2, SUCLG1, SUCO, SUDS3, SUFU, SUGCT, SUGP1, SUGP2, SUGT1, SULF2, SULT6B1, SUMF1, SUMF2, SUN1, SUN2, SUOX, SUPT16H, SUPT4H1, SUPT5H, SUPT6H, SUPT7L, SUPV3L1, SURF1, SURF2,
SURF4, SURF6, SUSD2, SUSD6, SUV39H2, SVOP, SWAP70, SWI5, SWT1, SYAP1, SYCE2, SYCE3, SYDE2, SYF2, SYMPK, SYN2, SYN3, SYNC, SYNCRIP, SYNE2, SYNGAP1, SYNGR2, SYNGR3, SYNGR4, SYNJ1,
SYNJ2BP, SYNJ2BP-COX16, SYNRG, SYP, SYPL1, SYS1-DBNDD2, SYT12, SYT17, SYT7, SYTL2, SYVN1, SZRD1, SZT2, TAB1, TAB3, TACC1, TACC3, TACO1, TADA1, TADA3, TAF1, TAF10, TAF11, TAF12, TAF13,
TAF15, TAF1A, TAF1B, TAF1C, TAF1D, TAF2, TAF3, TAF4, TAF5, TAF6, TAF6L, TAF7, TAF8, TAF9, TAF9B, TAFA3, TAGLN, TAGLN2, TAMALIN, TAMM41, TANGO6, TAOK1, TAOK2, TAOK3, TAP1,
TAP2, TAPBP, TARBP1, TARBP2, TARS1, TARS2, TAS1R1, TAS1R3, TAS2R14, TASOR, TASOR2, TATDN1, TATDN3, TAX1BP3, TBC1D12, TBC1D13, TBC1D15, TBC1D16, TBC1D17, TBC1D19, TBC1D2, TBC1D22A, TBC1D22B, TBC1D23, TBC1D24,
TBC1D25, TBC1D2B, TBC1D30, TBC1D32, TBC1D4, TBC1D7, TBC1D8, TBC1D9, TBCC, TBCCD1, TBCD, TBCE, TBCEL, TBK1, TBKBP1, TBL1X, TBL1XR1, TBL2, TBL3, TBP, TBR1, TBX2, TBX3, TBX6, TBXA2R,
TBXAS1, TCAIM, TCEA1, TCEA2, TCEANC2, TCF12, TCF19, TCF25, TCF3, TCF7, TCF7L2, TCFL5, TCHP, TCIRG1, TCP1, TCP11L1, TCP11L2, TCTA, TCTN1, TCTN2, TCTN3, TDG, TDP2, TDRD10, TDRD3,
TDRD7, TDRKH, TEAD1, TEAD2, TEAD3, TEAD4, TEC, TECPR2, TEDC1, TEDC2, TEF, TEKTIP1, TEN1, TENM2, TENM4, TENT2, TENT4A, TENT5A, TENT5B, TENT5C, TEP1, TEPSIN, TERF1, TERF2, TERF2IP,
TES, TESK1, TESMIN, TEX10, TEX14, TEX2, TEX22, TEX261, TEX264, TEX30, TEX38, TEX52, TEX53, TEX54, TFAM, TFAP2A, TFAP2C, TFAP4, TFB1M, TFB2M, TFCP2, TFDP1, TFDP2, TFE3, TFEB,
TFPT, TFRC, TGDS, TGFA, TGFB1, TGFB3, TGFBR2, TGFBR3L, TGIF1, TGIF2, TGIF2-RAB5IF, TGM2, TGM5, TGS1, THADA, THAP1, THAP10, THAP11, THAP12, THAP2, THAP5, THAP7, THAP8, THBS1, THBS3,
THBS4, THEM4, THEM6, THNSL1, THOC1, THOC2, THOC6, THOP1, THRAP3, THRB, THSD4, THSD8, THTPA, THUMPD2, THUMPD3, THYN1, TIA1, TIAL1, TICRR, TIGD1, TIGD3, TIGD4, TIGD5, TIGD6, TIMCC,
TIMM10, TIMM10B, TIMM13, TIMM17A, TIMM17B, TIMM22, TIMM23, TIMM29, TIMM44, TIMM8B, TIMM9, TIMMDC1, TIMP1, TINAGL1, TINCR, TINF2, TIPARP, TIPE1, TIPE2, TIPIN, TIPRL, TIRAP, TJAP1, TJP1, TJP3,
TK1, TK2, TKFC, TKT, TLCD1, TLCD2, TLCD3A, TLCD3B, TLCD4, TLCD4-RWDD3, TLDC2, TLE2, TLE3, TLE4, TLE5, TLE6, TLK2, TLL2, TLN1, TLN2, TLNRD1, TLR1, TLR5, TLR6, TLX3,
TM2D1, TM2D2, TM2D3, TM4SF1, TM4SF19, TM4SF4, TM6SF2, TM7SF2, TM7SF3, TM9SF1, TM9SF3, TM9SF4, TMA16, TMA7, TMBIM1, TMBIM4, TMBIM6, TMC1, TMC4, TMC5, TMC6, TMC7, TMC8, TMCC1, TMCC2,
TMCO1, TMCO4, TMCO6, TMED1, TMED2, TMED4, TMED5, TMED7, TMED8, TMED9, TMEFF2, TMEM101, TMEM102, TMEM106B, TMEM106C, TMEM107, TMEM109, TMEM115, TMEM116, TMEM120A, TMEM120B, TMEM121, TMEM126A, TMEM126B, TMEM127,
TMEM129, TMEM131, TMEM132A, TMEM134, TMEM135, TMEM138, TMEM141, TMEM143, TMEM147, TMEM14A, TMEM14B, TMEM14C, TMEM150A, TMEM160, TMEM161A, TMEM164, TMEM167A, TMEM167B, TMEM170A, TMEM175, TMEM179B, TMEM18, TMEM183A, TMEM184A, TMEM184B,
TMEM186, TMEM187, TMEM190, TMEM201, TMEM203, TMEM205, TMEM208, TMEM210, TMEM214, TMEM221, TMEM222, TMEM223, TMEM229B, TMEM230, TMEM231, TMEM232, TMEM234, TMEM238, TMEM240, TMEM242, TMEM245, TMEM248, TMEM25, TMEM250, TMEM253,
TMEM256, TMEM256-PLSCR3, TMEM258, TMEM259, TMEM263, TMEM266, TMEM267, TMEM268, TMEM272, TMEM275, TMEM33, TMEM35B, TMEM38A, TMEM39A, TMEM41A, TMEM41B, TMEM42, TMEM43, TMEM44, TMEM45A, TMEM50B, TMEM51, TMEM52, TMEM52B, TMEM53,
TMEM59, TMEM60, TMEM62, TMEM63A, TMEM63B, TMEM65, TMEM68, TMEM69, TMEM79, TMEM82, TMEM87A, TMEM8B, TMEM9, TMEM92, TMEM94, TMEM97, TMEM9B, TMF1, TMIE, TMOD3, TMPO, TMPPE, TMPRSS9, TMSB10, TMSB4X,
TMT1B, TMTC2, TMTC3, TMTC4, TMUB2, TMX1, TMX2, TMX4, TNC, TNFAIP1, TNFAIP2, TNFAIP3, TNFAIP8, TNFRSF10A, TNFRSF10B, TNFRSF10C, TNFRSF10D, TNFRSF13C, TNFRSF1A, TNFRSF21, TNFRSF6B, TNFRSF8, TNFSF13, TNFSF4, TNFSF9,
TNIK, TNIP1, TNK2, TNKS, TNKS2, TNNC1, TNNI3, TNNI3K, TNNT1, TNNT2, TNPO1, TNPO2, TNPO3, TNRC18, TNRC6B, TNS1, TNS2, TOB1, TOB2, TOGARAM1, TOGARAM2, TOLLIP, TOMM20, TOMM20L, TOMM22,
TOMM34, TOMM40, TOMM40L, TOMM5, TOMM6, TOMM7, TOMM70, TONSL, TOP1, TOP2A, TOP2B, TOP3A, TOP3B, TOP6BL, TOPBP1, TOPORS, TOR1A, TOR1AIP1, TOR1AIP2, TOR1B, TOR2A, TOR3A, TOR4A, TOX, TOX4,
TP53, TP53BP1, TP53BP2, TP53I11, TP53I13, TP53INP2, TPCN2, TPD52, TPD52L1, TPD52L2, TPGS1, TPGS2, TPI1, TPK1, TPM1, TPM4, TPMT, TPP2, TPR, TPRA1, TPRG1, TPRKB, TPRN, TPST1, TPT1,
TPX2, TRA2A, TRA2B, TRABD, TRABD2A, TRABD2B, TRADD, TRAF2, TRAF4, TRAF6, TRAF7, TRAFD1, TRAIP, TRAJ6, TRAJ7, TRAK2, TRAM1, TRAM2, TRAP1, TRAPPC1, TRAPPC10, TRAPPC11, TRAPPC12, TRAPPC13, TRAPPC14,
TRAPPC2, TRAPPC2B, TRAPPC3, TRAPPC4, TRAPPC5, TRAPPC6B, TRAPPC9, TRAV13-1, TRAV13-2, TRAV4, TRAV40, TRAV41, TRBV13, TRBV14, TRBV27, TRERF1, TREX1, TREX2, TRGV1, TRIAP1, TRIB1, TRIB3, TRIM14, TRIM15, TRIM2,
TRIM21, TRIM24, TRIM25, TRIM26, TRIM27, TRIM28, TRIM29, TRIM3, TRIM32, TRIM33, TRIM35, TRIM37, TRIM38, TRIM39, TRIM4, TRIM41, TRIM44, TRIM45, TRIM46, TRIM47, TRIM52, TRIM56, TRIM62, TRIM66, TRIM69,
TRIM7, TRIM8, TRIML2, TRIO, TRIOBP, TRIP10, TRIP11, TRIP4, TRIP6, TRIR, TRMO, TRMT1, TRMT10C, TRMT112, TRMT13, TRMT1L, TRMT2A, TRMT2B, TRMT44, TRMT5, TRMT6, TRMT61A, TRMT61B, TRMU, TRNAU1AP,
TRNT1, TROAP, TRPC1, TRPC4AP, TRPM7, TRPT1, TRPV2, TRUB1, TRUB2, TSC1, TSC2, TSC22D1, TSC22D2, TSC22D3, TSC22D4, TSEN15, TSEN2, TSEN34, TSEN54, TSFM, TSG101, TSGA10, TSHR, TSHZ1, TSKU,
TSLIG1, TSLIG2, TSLIG3A, TSLIG3B, TSLIG3C, TSNARE1, TSNAX, TSNAX-DISC1, TSNAXIP1, TSPAN1, TSPAN10, TSPAN15, TSPAN16, TSPAN17, TSPAN4, TSPAN6, TSPYL1, TSPYL2, TSPYL4, TSR1, TSR2, TSR3, TSSC4, TSSK6, TSTD2,
TSTD3P, TTBK2, TTC13, TTC16, TTC17, TTC21A, TTC21B, TTC23, TTC24, TTC27, TTC3, TTC31, TTC32, TTC33, TTC38, TTC39A, TTC39B, TTC39C, TTC4, TTC5, TTC7A, TTC9C, TTF1, TTF2, TTI1,
TTI2, TTL, TTLL1, TTLL11, TTLL12, TTLL13, TTLL3, TTLL4, TTLL6, TTLL9, TTPAL, TTYH2, TTYH3, TUBA1B, TUBA1C, TUBA4A, TUBA4B, TUBB, TUBB2A, TUBB3, TUBB4B, TUBD1, TUBE1, TUBG1, TUBG2,
TUBGCP3, TUBGCP5, TUBGCP6, TUFM, TUFT1, TULP2, TULP3, TULP4, TUSC1, TUSC2, TUT1, TUT7, TVP23B, TWF1, TWF2, TWNK, TWSG1, TXLNA, TXLNG, TXN, TXN2, TXNDC11, TXNDC12, TXNDC15, TXNDC16,
TXNDC17, TXNDC5, TXNDC9, TXNIP, TXNRD1, TXNRD3, TYK2, TYMP, TYMS, TYRO3, TYSND1, TYW1, TYW1B, TYW2, TYW3, TYW5, TZMP1, U2AF1L4, U2AF2, UACA, UAP1, UBA1, UBA2, UBA52, UBA6,
UBAC1, UBAC2, UBALD1, UBALD2, UBAP1, UBAP2, UBASH3B, UBB, UBC, UBE2A, UBE2B, UBE2C, UBE2D1, UBE2D3, UBE2D4, UBE2E3, UBE2F, UBE2F-SCLY, UBE2G1, UBE2G2, UBE2H, UBE2J1, UBE2J2, UBE2K, UBE2L3,
UBE2M, UBE2O, UBE2Q1, UBE2R2, UBE2S, UBE2T, UBE2V1, UBE2W, UBE2Z, UBE3B, UBE3C, UBE3D, UBE4A, UBE4B, UBFD1, UBIAD1, UBL3, UBL5, UBL7, UBOX5, UBP1, UBQLN1, UBQLN2, UBQLN4, UBR1,
UBR2, UBR3, UBR4, UBR7, UBTD1, UBTF, UBXN1, UBXN11, UBXN2A, UBXN4, UBXN6, UBXN7, UCHL3, UCHL5, UCK1, UCK2, UCKL1, UCP2, UEVLD, UFL1, UFM1, UFSP1, UFSP2, UGCG, UGGT1,
UGGT2, UGP2, UGT1A5, UGT1A6, UIMC1, ULBP1, ULBP3, ULK1, ULK3, ULK4, UMAD1, UMPS, UNC119, UNC13A, UNC13D, UNC45A, UNC50, UNC5B, UNC5CL, UNC79, UNC93B1, UNK, UNKL, UPF1, UPF3A,
UPF3B, UPK2, UPK3B, UPP1, UQCC1, UQCC2, UQCC3, UQCC4, UQCC5, UQCC6, UQCR10, UQCR11, UQCRB, UQCRC1, UQCRH, UQCRQ, URB1, URB2, URGCP, URGCP-MRPS24, URM1, UROD, UROS, USE1, USF1,
USF2, USF3, USH1C, USHBP1, USO1, USP1, USP11, USP13, USP14, USP15, USP19, USP2, USP21, USP22, USP24, USP25, USP28, USP3, USP30, USP31, USP34, USP35, USP36, USP37, USP38,
USP39, USP4, USP40, USP42, USP43, USP44, USP48, USP49, USP5, USP54, USP6NL, USP8, USP9X, USPL1, UST, UTP11, UTP15, UTP18, UTP20, UTP23, UTP25, UTP3, UTP6, UTS2B, UVRAG,
UVSSA, UXT, VAC14, VAMP1, VAMP4, VAMP7, VAMP8, VANGL1, VAPA, VARS1, VARS2, VASN, VASP, VAV2, VCF2, VCPIP1, VCPKMT, VDAC1, VDAC2, VDAC3, VEGFA, VEGFB, VEZF1, VEZT, VGF,
VGLL4, VHL, VHLL, VILL, VIM, VIP, VIPAS39, VIRMA, VKORC1, VMA12, VMA22, VMAC, VPS11, VPS13A, VPS13B, VPS13C, VPS13D, VPS18, VPS25, VPS26C, VPS28, VPS29, VPS33A, VPS33B, VPS35,
VPS35L, VPS36, VPS37A, VPS37B, VPS37D, VPS39, VPS41, VPS45, VPS4A, VPS4B, VPS50, VPS51, VPS52, VPS53, VPS72, VPS8, VPS9D1, VRK2, VRK3, VRTN, VSIG10, VSIG8, VSIR, VTA1, VTI1A,
VTI1B, VWA5A, VWA5B2, VWA7, VWA8, VWC2L, VWCE, VXN, WAPL, WARS1, WARS2, WAS, WASF1, WASF2, WASHC3, WASHC4, WASHC5, WASL, WBP1, WBP11, WBP1L, WBP2NL, WBP4, WDFY1, WDFY2,
WDFY3, WDHD1, WDR11, WDR12, WDR13, WDR18, WDR20, WDR24, WDR25, WDR26, WDR27, WDR3, WDR31, WDR35, WDR36, WDR37, WDR38, WDR43, WDR44, WDR45, WDR45B, WDR46, WDR47, WDR48, WDR5,
WDR53, WDR54, WDR55, WDR5B, WDR6, WDR62, WDR7, WDR70, WDR73, WDR74, WDR75, WDR76, WDR81, WDR82, WDR83, WDR83OS, WDR87, WDR89, WDR90, WDR91, WDR93, WDSUB1, WDTC1, WEE1, WFDC3,
WFIKKN1, WHAMM, WIPF2, WIPI1, WIPI2, WIZ, WNK1, WNT2B, WNT5A, WNT9A, WRAP53, WRN, WRNIP1, WSB1, WSB2, WSCD1, WWC1, WWC2, WWOX, WWP1, WWP2, WWTR1, XAB2, XBP1, XDH,
XK, XKR9, XPA, XPC, XPNPEP1, XPNPEP3, XPO1, XPO5, XPO6, XPO7, XPOT, XRCC2, XRCC3, XRCC4, XRCC6, XRN1, XRN2, XRRA1, XTBD1, XXYLT1, XYLB, XYLT1, XYLT2, YAE1, YAF2,
YAP1, YARS1, YARS2, YBEY, YBX1, YBX2, YDJC, YEATS4, YIF1A, YIPF1, YIPF2, YIPF3, YIPF4, YJU2, YJU2B, YKT6, YLPM1, YOD1, YPEL2, YPEL5, YRDC, YTHDC1, YTHDC2, YTHDF1, YTHDF2,
YTHDF3, YWHAB, YWHAE, YWHAG, YWHAH, YWHAQ, YWHAZ, YY1, YY1AP1, ZAR1L, ZBED1, ZBED11, ZBED3, ZBED6, ZBED8, ZBED8L, ZBTB1, ZBTB11, ZBTB12, ZBTB17, ZBTB18, ZBTB20, ZBTB22, ZBTB25, ZBTB26,
ZBTB3, ZBTB32, ZBTB33, ZBTB34, ZBTB35, ZBTB37, ZBTB38, ZBTB4, ZBTB40, ZBTB41, ZBTB42, ZBTB43, ZBTB45, ZBTB47, ZBTB48, ZBTB49, ZBTB6, ZBTB7B, ZBTB7C, ZBTB8A, ZBTB9, ZC2HC1C, ZC3H10, ZC3H11A, ZC3H11D,
ZC3H12A, ZC3H12C, ZC3H13, ZC3H14, ZC3H15, ZC3H18, ZC3H3, ZC3H6, ZC3H7A, ZC3H7B, ZC3HAV1, ZC3HAV1L, ZC3HC1, ZCCHC17, ZCCHC2, ZCCHC24, ZCCHC4, ZCCHC7, ZCCHC8, ZCCHC9, ZCRB1, ZCWPW1, ZCWPW2, ZDHHC1, ZDHHC12,
ZDHHC14, ZDHHC16, ZDHHC18, ZDHHC20, ZDHHC23, ZDHHC24, ZDHHC3, ZDHHC4, ZDHHC5, ZDHHC6, ZDHHC7, ZDHHC8, ZER1, ZFAND1, ZFAND2B, ZFAND3, ZFAND5, ZFAND6, ZFAT, ZFC3H1, ZFHX2, ZFP1, ZFP14, ZFP2, ZFP36L1,
ZFP36L2, ZFP37, ZFP42, ZFP62, ZFP64, ZFP82, ZFP90, ZFP91, ZFP91-CNTF, ZFPL1, ZFPM2, ZFR, ZFTA, ZFTRAF1, ZFX, ZFYVE1, ZFYVE19, ZFYVE21, ZFYVE27, ZFYVE28, ZFYVE9, ZGPAT, ZGRF1, ZHX1-C8orf76, ZHX2,
ZHX3, ZKSCAN1, ZKSCAN2, ZKSCAN4, ZKSCAN5, ZKSCAN8, ZMAT5, ZMIZ1, ZMPSTE24, ZMYM4, ZMYM6, ZMYND10, ZMYND12, ZMYND15, ZMYND19, ZMYND8, ZNF10, ZNF106, ZNF107, ZNF112, ZNF121, ZNF133, ZNF136, ZNF14, ZNF142,
ZNF143, ZNF148, ZNF155, ZNF16, ZNF160, ZNF165, ZNF169, ZNF17, ZNF174, ZNF175, ZNF18, ZNF180, ZNF181, ZNF182, ZNF184, ZNF189, ZNF195, ZNF2, ZNF20, ZNF202, ZNF205, ZNF207, ZNF212, ZNF213, ZNF217,
ZNF219, ZNF221, ZNF226, ZNF227, ZNF229, ZNF230, ZNF232, ZNF233, ZNF235, ZNF236, ZNF239, ZNF24, ZNF248, ZNF25, ZNF250, ZNF251, ZNF254, ZNF26, ZNF260, ZNF263, ZNF266, ZNF268, ZNF274, ZNF276, ZNF277,
ZNF280C, ZNF282, ZNF283, ZNF286A, ZNF296, ZNF3, ZNF302, ZNF316, ZNF318, ZNF319, ZNF321P, ZNF324, ZNF324B, ZNF326, ZNF331, ZNF335, ZNF337, ZNF33B, ZNF34, ZNF343, ZNF346, ZNF35, ZNF350, ZNF354A, ZNF354B,
ZNF367, ZNF37A, ZNF383, ZNF384, ZNF391, ZNF394, ZNF395, ZNF397, ZNF398, ZNF407, ZNF408, ZNF410, ZNF414, ZNF416, ZNF425, ZNF426, ZNF428, ZNF436, ZNF44, ZNF440, ZNF441, ZNF443, ZNF445, ZNF449, ZNF45,
ZNF451, ZNF460, ZNF462, ZNF473, ZNF48, ZNF484, ZNF485, ZNF488, ZNF491, ZNF496, ZNF497, ZNF500, ZNF503, ZNF510, ZNF511, ZNF511-PRAP1, ZNF513, ZNF514, ZNF517, ZNF524, ZNF526, ZNF527, ZNF544, ZNF547, ZNF548,
ZNF552, ZNF554, ZNF562, ZNF564, ZNF567, ZNF571, ZNF576, ZNF579, ZNF580, ZNF581, ZNF584, ZNF585A, ZNF585B, ZNF586, ZNF587B, ZNF589, ZNF592, ZNF593, ZNF594, ZNF596, ZNF598, ZNF607, ZNF609, ZNF613, ZNF616,
ZNF619, ZNF621, ZNF622, ZNF623, ZNF624, ZNF627, ZNF629, ZNF638, ZNF639, ZNF641, ZNF644, ZNF646, ZNF653, ZNF655, ZNF668, ZNF669, ZNF670, ZNF670-ZNF695, ZNF672, ZNF674, ZNF675, ZNF684, ZNF687, ZNF692, ZNF695,
ZNF696, ZNF697, ZNF699, ZNF7, ZNF703, ZNF706, ZNF707, ZNF709, ZNF71, ZNF710, ZNF721, ZNF74, ZNF740, ZNF746, ZNF747, ZNF749, ZNF75D, ZNF76, ZNF764, ZNF768, ZNF77, ZNF770, ZNF775, ZNF776, ZNF778,
ZNF780A, ZNF780B, ZNF783, ZNF784, ZNF785, ZNF786, ZNF787, ZNF789, ZNF79, ZNF791, ZNF8, ZNF808, ZNF81, ZNF816, ZNF821, ZNF823, ZNF83, ZNF830, ZNF837, ZNF839, ZNF84, ZNF843, ZNF852, ZNF860, ZNF862,
ZNF865, ZNF879, ZNFX1, ZNHIT1, ZNHIT2, ZNHIT3, ZNHIT6, ZNRD2, ZNRF1, ZNRF2, ZP3, ZRANB2, ZRANB3, ZRSR2, ZSCAN12, ZSCAN16, ZSCAN2, ZSCAN20, ZSCAN21, ZSCAN22, ZSCAN25, ZSCAN26, ZSCAN29, ZSCAN30, ZSCAN31,
ZSCAN32, ZSWIM1, ZSWIM3, ZSWIM7, ZSWIM8, ZSWIM9, ZW10, ZWILCH, ZWINT, ZXDB, ZYX, ZZEF1, ZZZ3
